# cleft lip-palate-ectodermal dysplasia syndrome

Organism: Xenopus tropicalis
Source: Alliance of Genome Resources disease annotations
Evidence codes: IEA electronic annotation

A syndrome characterized by cleft lip, cleft palate, hypodontia, anodontia, microdontia, syndactyly, palmoplantar hyperkeratosis, onychodysplasia, and sparse hair that has material basis in homozygous mutation in the NECTIN1 gene on chromosome 11q23.

Associated genes (1):
- nectin1 (nectin cell adhesion molecule 1): implicated via orthology, IEA based on NECTIN1 (Hsa), Nectin1 (Mmu)

Identifier: DOID:0060773
Synonyms: autosomal recessive ectodermal dysplasia; Bustos Simosa Pinto Cisternas syndrome; cleft lip/palate-syndactyly-pili torti syndrome; CLPED1; Ectodermal dysplasia, cleft lip and palate, mental retardation, and syndactyly; Ectodermal dysplasia Margarita island type
Parent terms: is a autosomal recessive disease; is a orofacial cleft 7; is a intellectual disability; is a syndactyly; is a ectodermal dysplasia; is a syndrome
